Organism: Canis lupus familiaris
Source: Gene Ontology annotations
Aspect: biological process
Evidence codes: IBA biological aspect of ancestor; IEA electronic annotation

Genes annotated directly (2):
- ADCK2 (aarF domain containing kinase 2): involved in, IEA
- PPTC7 (protein phosphatase targeting COQ7): involved in, IBA

GO term: regulation of ubiquinone biosynthetic process
Any process that modulates the frequency, rate or extent of ubiquinone biosynthesis. Ubiquinone biosynthesis consists of the chemical reactions and pathways resulting in the formation of ubiquinone, a lipid-soluble electron-transporting coenzyme.
Identifier: GO:0010795
Parent terms: is a regulation of ketone biosynthetic process
Regulates: regulates ubiquinone biosynthetic process
Child terms with annotated genes: positive regulation of ubiquinone biosynthetic process (1)
